RPL10L
Homo sapiens, Enrichr library huMAP

Set type: proteins that physically interact with the named protein or belong to its complex
Resource: http://proteincomplexes.org/

Genes (55):
- RPL10A (ribosomal protein L10a)
- RPLP1 (ribosomal protein lateral stalk subunit P1)
- RPL3 (ribosomal protein L3)
- RPS15 (ribosomal protein S15)
- HSP90AB1 (heat shock protein 90 alpha family class B member 1)
- RPL6 (ribosomal protein L6)
- RPL14 (ribosomal protein L14)
- RPL8 (ribosomal protein L8)
- EEF1B2 (eukaryotic translation elongation factor 1 beta 2)
- RPL15 (ribosomal protein L15)
- RPL12 (ribosomal protein L12)
- RPL35 (ribosomal protein L35)
- RPL36 (ribosomal protein L36)
- SRPK1 (SRSF protein kinase 1)
- RACK1 (receptor for activated C kinase 1)
- RPS8 (ribosomal protein S8)
- NOP58 (NOP58 ribonucleoprotein)
- MTHFD1 (methylenetetrahydrofolate dehydrogenase, cyclohydrolase and formyltetrahydrofolate synthetase 1)
- RPL32 (ribosomal protein L32)
- RPL21 (ribosomal protein L21)
- RPS4X (ribosomal protein S4 X-linked)
- RPS16 (ribosomal protein S16)
- RPS23 (ribosomal protein S23)
- RPL4 (ribosomal protein L4)
- SLC25A6 (solute carrier family 25 member 6)
- RPS10 (ribosomal protein S10)
- RPS26 (ribosomal protein S26)
- RPL19 (ribosomal protein L19)
- RPS7 (ribosomal protein S7)
- RPLP0 (ribosomal protein lateral stalk subunit P0)
- RPL13 (ribosomal protein L13)
- RPS18 (ribosomal protein S18)
- RPL7 (ribosomal protein L7)
- RPL9 (ribosomal protein L9)
- SLC25A5 (solute carrier family 25 member 5)
- RPL30 (ribosomal protein L30)
- RPL27A (ribosomal protein L27a)
- RPL18A (ribosomal protein L18a)
- RPL7A (ribosomal protein L7a)
- RPL24 (ribosomal protein L24)
- RPL18 (ribosomal protein L18)
- RPS13 (ribosomal protein S13)
- RPL11 (ribosomal protein L11)
- RPSA (ribosomal protein SA)
- RPS3 (ribosomal protein S3)
- RPL23A (ribosomal protein L23a)
- RPS9 (ribosomal protein S9)
- RPS14 (ribosomal protein S14)
- RPL31 (ribosomal protein L31)
- RPL37A (ribosomal protein L37a)
- RPS19 (ribosomal protein S19)
- EBNA1BP2 (EBNA1 binding protein 2)
- RPL23 (ribosomal protein L23)
- RPS3A (ribosomal protein S3A)
- RPLP2 (ribosomal protein lateral stalk subunit P2)
